FNDC1 (Homo sapiens): relations recorded in curated interaction databases

FNDC1 interacts with APOA1 (BioGRID) [PMID 33961781]; ATP6V0C (BioGRID) [PMID 33961781]; C3 (BioGRID) [PMID 33961781]; CRYAB (BioGRID) [PMID 33961781]; EVPL (BioGRID) [PMID 33961781]; FGA (BioGRID) [PMID 33961781]; FGB (BioGRID) [PMID 33961781]; FGG (BioGRID) [PMID 33961781]; FZR1 (BioGRID) [PMID 33306668]; HBB (BioGRID) [PMID 33961781]; HP (BioGRID) [PMID 33961781]; IGLL5 (BioGRID) [PMID 33961781]; IVL (BioGRID) [PMID 33961781]; LGALS7 (BioGRID) [PMID 33961781]; LGALS7B (BioGRID) [PMID 33961781]; ORM1 (BioGRID) [PMID 33961781]; POF1B (BioGRID) [PMID 33961781]; PPL (BioGRID) [PMID 33961781]; PPP2R5A (BioGRID) [PMID 33961781]; PPP2R5B (BioGRID) [PMID 33961781]; PSMD10 (BioGRID) [PMID 33961781]; SERPINA1 (BioGRID) [PMID 33961781]; SERPINB5 (BioGRID) [PMID 33961781]; TF (BioGRID) [PMID 33961781].